Human adenovirus 18 protein VI (gene: L3)
Homo sapiens, Enrichr library Virus-Host PPI P-HIPSTer 2020

Set type: human proteins that interact, or are predicted to interact, with a virus or viral protein
Resource: http://phipster.org/

Genes (21):
- APP (amyloid beta precursor protein)
- ATM (ATM serine/threonine kinase)
- BAG3 (BAG cochaperone 3)
- CTNNB1 (catenin beta 1)
- EP300 (EP300 lysine acetyltransferase)
- GRB2 (growth factor receptor bound protein 2)
- H2BC21 (H2B clustered histone 21)
- HSPA4 (heat shock protein family A (Hsp70) member 4)
- HSPA5 (heat shock protein family A (Hsp70) member 5)
- HSPA8 (heat shock protein family A (Hsp70) member 8)
- NPM1 (nucleophosmin 1)
- SFN (stratifin)
- SRC (SRC proto-oncogene, non-receptor tyrosine kinase)
- STAT1 (signal transducer and activator of transcription 1)
- STAT3 (signal transducer and activator of transcription 3)
- YWHAB (tyrosine 3-monooxygenase/tryptophan 5-monooxygenase activation protein beta)
- YWHAE (tyrosine 3-monooxygenase/tryptophan 5-monooxygenase activation protein epsilon)
- YWHAG (tyrosine 3-monooxygenase/tryptophan 5-monooxygenase activation protein gamma)
- YWHAH (tyrosine 3-monooxygenase/tryptophan 5-monooxygenase activation protein eta)
- YWHAQ (tyrosine 3-monooxygenase/tryptophan 5-monooxygenase activation protein theta)
- YWHAZ (tyrosine 3-monooxygenase/tryptophan 5-monooxygenase activation protein zeta)
